Gene list: CADOES1
Species: Homo sapiens
Database: Harmonizome dataset CCLE Cell Line Gene Mutation Profiles
Set type: cell line
Association: gene-cell line associations by mutation of gene in cell line
Measurement: gene mutation by hybrid capture sequencing

Genes (100):
AAK1, ACVRL1, ADAM28, ADCK1, ADGRG4, AKAP9, AR, ATF1, ATP13A5, ATRX, AURKC, BAX, BRCA2, CACNB2, CARD10, CCDC170, CCR1, CDK11B, CDK14, CDKL5, CDKN2C, CEP43, CHIC2, CLTCL1, CNTN6,
CSF1R, CSMD3, CTTN, DDR2, DGKB, DICER1, DST, EPHA4, EPHA6, ETV1, FLI1, FN1, FOXP1, GLI2, GRIA3, HDAC4, HIF1A, HNF1A, IL21R, ILK, ITGB1, ITPR2, LATS2, MAF, MAML3,
MAP3K20, MAP3K4, MAPKAPK3, MECOM, MYD88, MYH11, MYLK, MYO3B, NCAM1, NCOA2, NEK3, NPM1, NPR1, NR1H2, PAX3, PCDH15, PDZRN4, PGR, PHIP, PI4K2B, PIK3C2G, PKHD1, PKN3, POU5F1, PRKCZ,
PRKDC, RECQL4, RELA, RPN1, RSKR, SCYL1, SORL1, SOX10, SPEN, STK31, TGFB2, TLK1, TMEM123, TNN, TP53RK, TP63, TPO, TRIM36, TRPS1, TTK, TTN, VEGFC, WNK2, ZNF497, ZNF608
